# OMACETAXINE MEPESUCCINATE

Organism: Homo sapiens
Source: DGIdb

Targets (5):
- TERT (telomerase reverse transcriptase): NCI
- BCR (BCR activator of RhoGEF and GTPase): PharmGKB
- BIRC5 (baculoviral IAP repeat containing 5): NCI
- ABL1 (ABL proto-oncogene 1, non-receptor tyrosine kinase): PharmGKB
- FLT3 (fms related receptor tyrosine kinase 3): JAX-CKB
